Organism: Xenopus tropicalis
Source: Gene Ontology annotations
Aspect: biological process
Evidence codes: ISS sequence or structural similarity

Genes annotated directly (1):
- id2 (inhibitor of DNA binding 2): acts upstream of or within, ISS

GO term: endodermal digestive tract morphogenesis
The process in which the anatomical structures of the endodermal digestive tract are generated and organized. The endodermal digestive tract includes those portions of the digestive tract that are derived from endoderm.
Identifier: GO:0061031
Parent terms: is a digestive tract morphogenesis
